Organism: Rattus norvegicus
Source: Gene Ontology annotations
Aspect: biological process
Evidence codes: IDA direct assay; IEA electronic annotation; IEP expression pattern; ISO sequence orthology; ISS sequence or structural similarity

Genes annotated directly (10):
- Areg (amphiregulin): involved in, IDA PMID:2234093
- Cntnap2 (contactin associated protein 2): involved in, ISO
- Dbi (diazepam binding inhibitor, acyl-CoA binding protein): involved in, IDA PMID:10899945
- Eef2 (eukaryotic translation elongation factor 2): involved in, IEP PMID:7696190
- Ifrd1 (interferon-related developmental regulator 1): involved in, IEP PMID:8919308
- Penk (proenkephalin): involved in, IEP PMID:9221949
- Ptk2b (protein tyrosine kinase 2 beta): involved in, IEP PMID:11389173
- Shank3 (SH3 and multiple ankyrin repeat domains 3): involved in, ISO
- Sox11 (SRY-box transcription factor 11): involved in, ISS; IEA; ISO
- Sox4 (SRY-box transcription factor 4): involved in, ISO

Genes annotated directly: acts upstream of or within, ISO (6):
Epm2a, Lepr, Lgi4, Nfia, Nfib, Nfix

Further genes annotated to more specific terms (13):
- Clu (clusterin)
- Csf1 (colony stimulating factor 1)
- Csf1r (colony stimulating factor 1 receptor)
- Ctnnb1 (catenin beta 1)
- Cx3cl1 (C-X3-C motif chemokine ligand 1)
- Gba1 (glucosylceramidase beta 1)
- Il33 (interleukin 33)
- Il34 (interleukin 34)
- Nap1l1 (nucleosome assembly protein 1-like 1)
- Ndp (norrin cystine knot growth factor NDP)
- Nf2 (NF2, moesin-ezrin-radixin like (MERLIN) tumor suppressor)
- Snw1 (SNW domain containing 1)
- Trem2 (triggering receptor expressed on myeloid cells 2)

GO term: glial cell proliferation
The multiplication or reproduction of glial cells by cell division, resulting in the expansion of their population. Glial cells exist throughout the nervous system, and include Schwann cells, astrocytes, and oligodendrocytes among others.
Identifier: GO:0014009
Synonyms: glia proliferation
Parent terms: is a cell population proliferation; part of gliogenesis
Child terms with annotated genes: Schwann cell proliferation (4); microglial cell proliferation (9)
